Organism: Mus musculus
Source: MSigDB 2026.2.Mm, Mammalian Phenotype Ontology

Members (15):
Prodh, Dclk3, Pycr2, Reep1, Dbt, Got1l1, Pianp, Dglucy, Folh1, Pten, Aspa, Cacna1a, Dao, Atp1a2, Slc38a3

Set: MP_ABNORMAL_GLUTAMIC_ACID_LEVEL
anomaly in the amount of glutamic acid (2-aminopentanedioic acid), a non-essential alpha-amino used in the biosynthesis of proteins; its anion form, glutamate, is the major excitatory neurotransmitter in the mammalian central nervous system and also serves as the metabolic precursor of gamma-aminobutyric acid (GABA), an inhibitory neurotransmitter
Exact source: MP:0030735
